Gene list: MP:0000489 abnormal large intestine morphology
Species: Mus musculus
Database: Enrichr library MGI Mammalian Phenotype 2017
Set type: genes associated with a phenotype

Genes (10):
Agr2, Gnai2, Il10, Il10rb, Mycn, Ret, Runx3, Slc5a1, Smad4, Tcra
